carbamazepine pharmacokinetics pathway
Homo sapiens, Rat Genome Database Pathway Ontology annotations

The pathway of processing - absorption, distribution, metabolism or elimination - of carbamazepine. Genetic variations can result in changes in the availability of the drug.

Identifier: PW:0002464
Parent terms: is a carbamazepine drug pathway
Evidence codes: EXP inferred from experiment

Genes annotated directly: EXP from SMPDB (7):
- CYP3A7 (cytochrome P450 family 3 subfamily A member 7)
- CYP3A4 (cytochrome P450 family 3 subfamily A member 4)
- CYP2C19 (cytochrome P450 family 2 subfamily C member 19)
- CYP2B6 (cytochrome P450 family 2 subfamily B member 6)
- CYP2C8 (cytochrome P450 family 2 subfamily C member 8)
- CYP3A5 (cytochrome P450 family 3 subfamily A member 5)
- EPHX1 (epoxide hydrolase 1)
